# Pituitary hormone deficiency combined 1

Organism: Homo sapiens
Source: Enrichr library Rare Diseases GeneRIF Gene Lists
Set type: genes associated with a disease
Resource: https://www.ncbi.nlm.nih.gov/gene/about-generif

Genes (32):
- MIR593 (microRNA 593)
- F8 (coagulation factor VIII)
- FGF8 (fibroblast growth factor 8)
- SOX3 (SRY-box transcription factor 3)
- PROP1 (PROP paired-like homeobox 1)
- MIR511 (microRNA 511)
- PTS (6-pyruvoyltetrahydropterin synthase)
- TOR2A (torsin family 2 member A)
- STAT5B (signal transducer and activator of transcription 5B)
- GHRHR (growth hormone releasing hormone receptor)
- OTX2 (orthodenticle homeobox 2)
- PUS1 (pseudouridine synthase 1)
- IGSF1 (immunoglobulin superfamily member 1)
- LHX4 (LIM homeobox 4)
- HESX1 (HESX homeobox 1)
- LHCGR (luteinizing hormone/choriogonadotropin receptor)
- GH1 (growth hormone 1)
- IGFALS (insulin like growth factor binding protein acid labile subunit)
- PRL (prolactin)
- FGFR1 (fibroblast growth factor receptor 1)
- TLE5 (TLE family member 5, transcriptional modulator)
- PROKR2 (prokineticin receptor 2)
- ISL1 (ISL LIM homeobox 1)
- SERPINE1 (serpin family E member 1)
- GHRL (ghrelin and obestatin prepropeptide)
- NR0B1 (nuclear receptor subfamily 0 group B member 1)
- IGF1 (insulin like growth factor 1)
- GLI2 (GLI family zinc finger 2)
- POU1F1 (POU class 1 homeobox 1)
- LHX3 (LIM homeobox 3)
- F5 (coagulation factor V)
- SECISBP2 (SECIS binding protein 2)
